X-linked recessive ocular albinism
Homo sapiens, GenCC gene-disease validity submissions

Identifier: MONDO:0021019

Genes (1):
- GPR143 (G protein-coupled receptor 143): strong (x-linked, Labcorp Genetics (formerly Invitae)) PMID:9529334 PMID:9887374; supportive (x-linked, Orphanet)
